Disease: spondyloepimetaphyseal dysplasia, Pakistani type
Species: Homo sapiens
Database: Alliance of Genome Resources disease annotations
Description: A spondyloepimetaphyseal dysplasia that is characterized by short stature, short and bowed lower limbs, mild brachydactyly, kyphoscoliosis, abnormal gait, enlarged knee joints, precocious osteoarthropathy, and normal intelligence.
Identifier: DOID:0050812
Synonyms: BCYM4; brachyolmia type 4 with mild epiphyseal and metaphyseal changes; PAPSS2-RELATED CONDITION; SEMD, Pakistani type; spondylodysplasia and premature pubarche; SPONDYLOEPIMETAPHYSEAL DYSPLASIA, PAPSS2 TYPE
Parent terms: is a autosomal recessive disease; is a spondyloepimetaphyseal dysplasia; is a Growth Disorders; is a Precocious Puberty
Evidence codes: IAGP association of genotype and phenotype; IEA electronic annotation

Associated genes (1):
- PAPSS2 (3'-phosphoadenosine 5'-phosphosulfate synthase 2): implicated via orthology, IEA based on Papss2 (Mmu) | implicated, IAGP
